Organism: Mus musculus
Source: miEAA, miRWalk GO mature

microRNAs (32):
mmu-let-7b-5p, mmu-miR-106b-5p, mmu-miR-124-3p, mmu-miR-126a-3p, mmu-miR-126a-5p, mmu-miR-136-5p, mmu-miR-146a-5p, mmu-miR-149-5p, mmu-miR-15a-5p, mmu-miR-17-5p, mmu-miR-181a-5p, mmu-miR-18a-5p, mmu-miR-199a-3p, mmu-miR-20a-5p, mmu-miR-221-3p, mmu-miR-222-3p, mmu-miR-223-3p, mmu-miR-24-3p, mmu-miR-26a-5p, mmu-miR-27a-3p, mmu-miR-27b-3p, mmu-miR-30c-5p, mmu-miR-30e-5p, mmu-miR-324-3p, mmu-miR-340-5p,
mmu-miR-34b-5p, mmu-miR-375-3p, mmu-miR-425-5p, mmu-miR-494-3p, mmu-miR-7b-5p, mmu-miR-9-5p, mmu-miR-93-5p

microRNA set: GO0035162 embryonic hemopoiesis
